Rif1 (replication timing regulatory factor 1)
Mus musculus, TransmiR v3, ChIP-seq

Level 1: binding at a predicted promoter (2):
mmu-mir-423, mmu-mir-703
